Organism: Homo sapiens
Source: Enrichr library Rare Diseases AutoRIF ARCHS4 Predictions
Set type: genes associated with a disease
Resource: https://amp.pharm.mssm.edu/geneshot/

Genes (200):
KCNQ1, APOC2, INHBB, YPEL2, SELENOP, TNXA, RNF128, TM4SF5, MBNL3, SERPINA4, C4B, PTPRH, SLC47A1, TF, F11, TOM1, C3, RBP4, AADAC, KCNK3, GNRHR, ACOX1, ASAH1, FGFR4, ABCB4,
NR1I2, F7, ABCG8, CYP4F12, AVPR1A, GSTA1, ABCC6, PRODH2, NR0B2, G6PC1, C5, PCNX1, TMEM127, CYP4F3, AMDHD1, NRK, FABP1, KIAA2013, MERTK, GNS, CYP27A1, NPC1, C2, SERPINF1, PAH,
TAB3, CCDC69, MAT1A, NCOA4, ALB, ALAD, TMEM37, ZNF275, DHCR24, TGFBR3, MST1L, MC2R, SLC39A14, NR5A1, H6PD, CPB2, REEP6, RXRA, GATA4, ALDH3A2, SERPINA7, RBM47, GJB1, LRP5, SLC5A9,
AMBP, SERPINA5, FMO5, AGXT, SERPINA11, MAN1A1, SOAT1, CFI, INHA, MAOB, HPR, SMLR1, APOL6, SLC46A3, SERPINF2, ITIH2, APOC1, ASGR1, COQ8A, ENTPD5, GLTPD2, BRPF3, HGD, HPGD, IGF2R,
ORM2, VTN, MMP15, ALDH4A1, APOC3, SCARB1, CYP11B1, PCYT2, CIDEB, SCAP, AGT, CYP21A2, ALAS1, GRAMD1B, SEMA4G, HNF4A, CYP11A1, NADK, TMBIM1, ADH6, APOH, SLC26A1, UGT2B10, HPN, C2CD2,
GLYCTK, APOM, SEC16B, EPHX1, FGL1, GATA6, ASGR2, STAR, ARHGEF10L, HSD3B2, AGFG2, A2M, TGOLN2, SERPIND1, ARAP1, PAPSS2, IL6R, SULT2A1, CYP17A1, TMEM176A, TCEA3, PEG3, ANG, AQP9, SLC23A2,
NR1H4, RGN, RPS6KA3, TRIM15, C4A, MST1, LPIN2, SLC39A5, GASK1B, F5, PROC, FDXR, CREB3L3, ITIH3, AHSG, C7, APOC4-APOC2, SLC6A6, MST1P2, TMT1A, SLC38A3, MED25, LYVE1, FOXO4, A1CF,
APOB, MAP3K5, FTCD, FREM2, APOA2, SLC22A7, F2, ACSL1, RAB20, POR, MLXIPL, DUSP9, SLC2A2, SNTB1, PCK2, C1RL, CIMIP2B, PCSK6, KHNYN, FDX1, ACSS2, PLXNC1, VIL1, AOX1, SERPINA1

Gene list: X-linked adrenal hypoplasia congenita
